GRM3
Homo sapiens, Harmonizome dataset Pathway Commons Protein-Protein Interactions

glutamate receptor, metabotropic 3. L-glutamate is the major excitatory neurotransmitter in the central nervous system and activates both ionotropic and metabotropic glutamate receptors. Glutamatergic neurotransmission is involved in most aspects of normal brain function and can be perturbed in many neuropathologic conditions. The metabotropic glutamate receptors are a family of G protein-coupled receptors, that have been divided into 3 groups on the basis of sequence homology, putative signal transduction mechanisms, and pharmacologic properties. Group I includes GRM1 and GRM5 and these receptors have been shown to activate phospholipase C. Group II includes GRM2 and GRM3 while Group III includes GRM4, GRM6, GRM7 and GRM8. Group II and III receptors are linked to the inhibition of the cyclic AMP cascade but differ in their agonist selectivities. [provided by RefSeq, Jul 2008] (NCBI Entrez Gene Database, 2913)

Link: http://www.ncbi.nlm.nih.gov/gene/2913
Set type: interacting protein
Association: protein-protein associations from low-throughput or high-throughput protein-protein interaction data
Measurement: association by data aggregation

Genes (31):
PRKX, CALM1, STX1A, GRK4, GRK3, VAMP3, VAMP2, VAMP8, SDCBP, PRKAR2B, GRK1, STX19, PRKACG, GRIP1, PRKACB, GRK7, VAMP1, GRK6, GRK2, PRKACA, PICK1, STX1B, SNAP29, VTI1A, PRKAR2A,
STX11, SNAP25, SNAP23, TAMALIN, GRK5, PPM1A
